Organism: Homo sapiens
Source: Gene Ontology annotations
Aspect: biological process
Evidence codes: IEA electronic annotation

Genes annotated directly (2):
- PSMC5 (proteasome 26S subunit, ATPase 5): involved in, IEA
- PSMC6 (proteasome 26S subunit, ATPase 6): involved in, IEA

Further genes annotated to more specific terms (2):
- CLU (clusterin)
- APOE (apolipoprotein E)

GO term: positive regulation of inclusion body assembly
Any process that increases the rate, frequency, or extent of inclusion body assembly. Inclusion body assembly is the aggregation, arrangement and bonding together of a set of components to form an inclusion body.
Identifier: GO:0090261
Parent terms: is a positive regulation of cellular component biogenesis; is a positive regulation of cellular component organization; is a regulation of inclusion body assembly
Regulates: positively regulates inclusion body assembly
Child terms with annotated genes: positive regulation of neurofibrillary tangle assembly (2)
